Gene set: Amish nemaline myopathy ORPHA:98902
Species: Homo sapiens
Database: Enrichr library Orphanet Augmented 2021
Set type: genes associated with a disease
Resource: http://www.orphadata.org/

Genes (101):
- LDLRAD3 (low density lipoprotein receptor class A domain containing 3)
- CCDC63 (coiled-coil domain containing 63)
- AURKB (aurora kinase B)
- MCIDAS (multiciliate differentiation and DNA synthesis associated cell cycle protein)
- RNASEH2A (ribonuclease H2 subunit A)
- KIF18B (kinesin family member 18B)
- PACSIN3 (protein kinase C and casein kinase substrate in neurons 3)
- ATP2A1 (ATPase sarcoplasmic/endoplasmic reticulum Ca2+ transporting 1)
- CBX2 (chromobox 2)
- PLK1 (polo like kinase 1)
- UBE2T (ubiquitin conjugating enzyme E2 T)
- TMEM52 (transmembrane protein 52)
- EIF4EBP1 (eukaryotic translation initiation factor 4E binding protein 1)
- CRABP2 (cellular retinoic acid binding protein 2)
- KNSTRN (kinetochore localized astrin (SPAG5) binding protein)
- PKMYT1 (protein kinase, membrane associated tyrosine/threonine 1)
- ERFE (erythroferrone)
- TNNI3 (troponin I3, cardiac type)
- LSM4 (LSM4 homolog, U6 small nuclear RNA and mRNA degradation associated)
- UBE2S (ubiquitin conjugating enzyme E2 S)
- BCL2L12 (BCL2 like 12)
- TENT5B (terminal nucleotidyltransferase 5B)
- CENPA (centromere protein A)
- VGLL2 (vestigial like family member 2)
- NTF4 (neurotrophin 4)
- CDCA5 (cell division cycle associated 5)
- CEP85 (centrosomal protein 85)
- LAPTM4B (lysosomal protein transmembrane 4 beta)
- HDGF (heparin binding growth factor)
- FIBCD1 (fibrinogen C domain containing 1)
- PADI3 (peptidyl arginine deiminase 3)
- ADPRHL1 (ADP-ribosylhydrolase like 1)
- SAE1 (SUMO1 activating enzyme subunit 1)
- CCT5 (chaperonin containing TCP1 subunit 5)
- SSC4D (scavenger receptor cysteine rich family member with 4 domains)
- TEDC2 (tubulin epsilon and delta complex 2)
- NMRK2 (nicotinamide riboside kinase 2)
- SAPCD2 (suppressor APC domain containing 2)
- RGS9BP (regulator of G protein signaling 9 binding protein)
- ACTA1 (actin alpha 1, skeletal muscle)
- HOXC9 (homeobox C9)
- C19orf47 (chromosome 19 open reading frame 47)
- C1QL4 (complement C1q like 4)
- BIRC5 (baculoviral IAP repeat containing 5)
- HOXC13 (homeobox C13)
- HOMER3 (homer scaffold protein 3)
- BZW2 (basic leucine zipper and W2 domains 2)
- RUVBL2 (RuvB like AAA ATPase 2)
- UBAC1 (UBA domain containing 1)
- AURKA (aurora kinase A)
- TK1 (thymidine kinase 1)
- MYLK2 (myosin light chain kinase 2)
- ZIC2 (Zic family zinc finger 2)
- FOXD3 (forkhead box D3)
- PIMREG (PICALM interacting mitotic regulator)
- PSRC1 (proline and serine rich coiled-coil 1)
- PITX3 (paired like homeodomain 3)
- TIMM50 (translocase of inner mitochondrial membrane 50)
- PKM (pyruvate kinase M1/2)
- HMGA1 (high mobility group AT-hook 1)
- ANKRD2 (ankyrin repeat domain 2)
- RFC2 (replication factor C subunit 2)
- DLX4 (distal-less homeobox 4)
- TNNT1 (troponin T1, slow skeletal type)
- TRIM54 (tripartite motif containing 54)
- KREMEN2 (kringle containing transmembrane protein 2)
- DNAAF3 (dynein axonemal assembly factor 3)
- PLAC1 (placenta associated 1)
- PPP1R14B (protein phosphatase 1 regulatory inhibitor subunit 14B)
- CYC1 (cytochrome c1)
- PERM1 (PPARGC1 and ESRR induced regulator, muscle 1)
- POPDC3 (popeye domain cAMP effector 3)
- TEX19 (testis expressed 19)
- DUSP13B (dual specificity phosphatase 13B)
- RTN2 (reticulon 2)
- PRMT1 (protein arginine methyltransferase 1)
- TEAD4 (TEA domain transcription factor 4)
- CLPSL2 (colipase like 2)
- SBK2 (SH3 domain binding kinase family member 2)
- WDR62 (WD repeat domain 62)
- NMU (neuromedin U)
- MAFA (MAF bZIP transcription factor A)
- EEF1A2 (eukaryotic translation elongation factor 1 alpha 2)
- PGAM5 (PGAM family member 5, mitochondrial serine/threonine protein phosphatase)
- DNMT3B (DNA methyltransferase 3 beta)
- AUNIP (aurora kinase A and ninein interacting protein)
- MRGBP (MRG domain binding protein)
- TOMM40 (translocase of outer mitochondrial membrane 40)
- CAVIN4 (caveolae associated protein 4)
- FZD2 (frizzled class receptor 2)
- SIX4 (SIX homeobox 4)
- PDAP1 (PDGFA associated protein 1)
- PPM1J (protein phosphatase, Mg2+/Mn2+ dependent 1J)
- MYL6B (myosin light chain 6B)
- HOXC10 (homeobox C10)
- OIP5 (Opa interacting protein 5)
- CGB7 (chorionic gonadotropin subunit beta 7)
- CLTCL1 (clathrin heavy chain like 1)
- PSMD2 (proteasome 26S subunit ubiquitin receptor, non-ATPase 2)
- PDLIM7 (PDZ and LIM domain 7)
- MPP3 (MAGUK p55 scaffold protein 3)
